ethanolamine-phosphate cytidylyltransferase activity
Arabidopsis thaliana, Gene Ontology annotations

Catalysis of the reaction: CTP + ethanolamine phosphate = diphosphate + CDP-ethanolamine.

Identifier: GO:0004306
Synonyms: CTP:ethanolamine-phosphate cytidylyltransferase activity; phosphoethanolamine cytidylyltransferase activity
Parent terms: is a cytidylyltransferase activity
Aspect: molecular function
Evidence codes: IBA biological aspect of ancestor; IEA electronic annotation; IMP mutant phenotype

Genes annotated directly (1):
- PECT1 (phosphorylethanolamine cytidylyltransferase 1): enables, IMP PMID:17189343; IEA; IBA
